Disease: RETINITIS PIGMENTOSA 2 (disorder)
Species: Homo sapiens
Database: DisGeNET, all sources
UMLS: C2681923
Class: Disease or Syndrome

Score 0.3 or more (1):
- RP2 (RP2 activator of ARL3 GTPase)

Score 0.1 to 0.3 (1):
- ARL3 (ARF like GTPase 3)

Score below 0.1, mostly text-mined (7):
- RPGR (retinitis pigmentosa GTPase regulator)
- AR (androgen receptor)
- RASA1 (RAS p21 protein activator 1)
- TIMP1 (TIMP metallopeptidase inhibitor 1)
- USH2A (usherin)
- KIF17 (kinesin family member 17)
- KIF7 (kinesin family member 7)
